Organism: Homo sapiens
Source: miEAA, miRWalk GO mature

microRNAs (13):
hsa-miR-1-3p, hsa-miR-10b-5p, hsa-miR-1236-3p, hsa-miR-125b-5p, hsa-miR-186-5p, hsa-miR-193b-3p, hsa-miR-19b-1-5p, hsa-miR-204-5p, hsa-miR-324-5p, hsa-miR-335-5p, hsa-miR-378a-3p, hsa-miR-877-5p, hsa-miR-940

microRNA set: GO0032808 lacrimal gland development
